Compounds and their targets, Probes & Drugs
Organism: Homo sapiens
Each line gives the genes, then the name.

OPRK1 (cellular pActivity 4.09); OPRM1 (cellular pActivity 4.48); OPRL1 (cellular pActivity 7.31) -> PD091299
OPRK1 (cellular pActivity 4.58); OPRM1 (cellular pActivity 4.74); OPRL1 (cellular pActivity 6.42) -> PD179486
OPRK1 (cellular pActivity 4.73); OPRM1 (cellular pActivity 6.18); OPRD1 (cellular pActivity 7.4) -> PD241515
OPRK1 (cellular pActivity 5.05); OPRM1 (cellular pActivity 6.92) -> PD241275
OPRK1 (cellular pActivity 5.19) -> PD217292
OPRK1 (cellular pActivity 5.44) -> PD092732
OPRK1 (cellular pActivity 5.58) -> PD216834
OPRK1 (cellular pActivity 5.58); OPRM1 (cellular pActivity 5.96); OPRD1 (cellular pActivity 5.0) -> PD217885
OPRK1 (cellular pActivity 5.6); OPRM1 (cellular pActivity 5.17); OPRL1 (antagonist; biochemical pActivity 9.62; cellular pActivity 9.62) -> BAN-ORL-24
OPRK1 (cellular pActivity 5.62); OPRD1 (cellular pActivity 5.61); OPRM1 (cellular pActivity 6.63) -> PD092730
OPRK1 (cellular pActivity 5.64) -> PD217314
OPRK1 (cellular pActivity 5.64); OPRM1 (cellular pActivity 6.17); OPRL1 (cellular pActivity 7.71) -> PD091295
OPRK1 (cellular pActivity 5.67); OPRD1 (cellular pActivity 5.63); OPRM1 (cellular pActivity 6.75) -> PD092724
OPRK1 (cellular pActivity 5.91); OPRD1 (cellular pActivity 6.75); OPRM1 (cellular pActivity 7.8) -> PD092726
OPRK1 (cellular pActivity 6.06) -> PD133149
OPRK1 (cellular pActivity 6.14) -> PD217995
OPRK1 (cellular pActivity 6.16) -> PD216846
OPRK1 (cellular pActivity 6.22) -> PD217099
OPRK1 (cellular pActivity 6.24); OPRM1 (cellular pActivity 6.32); OPRD1 (cellular pActivity 8.35) -> CHEMBL246003
OPRK1 (cellular pActivity 6.25); OPRM1 (cellular pActivity 6.73); OPRD1 (cellular pActivity 5.67) -> PD092728
OPRK1 (cellular pActivity 6.28) -> PD217952
OPRK1 (cellular pActivity 6.44); OPRD1 (cellular pActivity 5.72); OPRM1 (cellular pActivity 6.89) -> PD092762
OPRK1 (cellular pActivity 6.44); OPRD1 (cellular pActivity 6.77); OPRM1 (cellular pActivity 8.0) -> PD092734
OPRK1 (cellular pActivity 6.47); OPRD1 (cellular pActivity 6.5); OPRM1 (cellular pActivity 7.96) -> PD186712
OPRK1 (cellular pActivity 6.5); OPRD1 (cellular pActivity 6.62); OPRM1 (cellular pActivity 7.92) -> PD092752
OPRK1 (cellular pActivity 6.55); OPRD1 (cellular pActivity 6.52); OPRM1 (cellular pActivity 7.77) -> PD186911
OPRK1 (cellular pActivity 6.56) -> SALVINORIN A (ESTER)
OPRK1 (cellular pActivity 6.66); OPRM1 (cellular pActivity 6.17) -> C[L-Tyr-D-pro-L-Phe-D-trp]
OPRK1 (cellular pActivity 6.68) -> PD188306
OPRK1 (cellular pActivity 6.7) -> SALVINORIN B BENZYLOXYMETHYL ETHER
OPRK1 (cellular pActivity 6.73); OPRD1 (cellular pActivity 6.84); OPRM1 (cellular pActivity 8.3) -> PD092740
OPRK1 (cellular pActivity 6.76) -> PD217181
OPRK1 (cellular pActivity 6.85); OPRM1 (cellular pActivity 6.92) -> C[L-Phe-D-pro-L-Tyr-D-trp]
OPRK1 (cellular pActivity 7.08) -> PD133275
OPRK1 (cellular pActivity 7.11); OPRD1 (cellular pActivity 6.63); OPRM1 (cellular pActivity 7.95) -> PD092748
OPRK1 (cellular pActivity 7.14) -> Salvinorin B 2-methoxy-2-propyl ether
OPRK1 (cellular pActivity 7.21); OPRD1 (cellular pActivity 5.41); OPRM1 (cellular pActivity 7.38) -> PD092756
OPRK1 (cellular pActivity 7.22) -> Salvinorin B tert-butoxymethyl ether
OPRK1 (cellular pActivity 7.3); OPRM1 (cellular pActivity 8.39); OPRD1 (cellular pActivity 7.4) -> PD093306
OPRK1 (cellular pActivity 7.32) -> PD188300
